# MKNK2 (MAPK interacting serine/threonine kinase 2)

Organism: Homo sapiens
Source: KEA3, PhosphoNetworks.rawKSI library
Content: substrates found on protein microarrays (PhosphoNetworks)

Substrates (63):
BAX, CELF4, CENPS, CFL2, CSRP1, CSRP3, DHX29, ELF2, ERCC6L, FAM110D, FARS2, GNA12, GPBP1L1, HAVCR2, HDGFL1, HK2, HLCS, HSPA2, KLF7, LACTB2, LIG1, MBNL3, MDFI, MDM4, MRPL53,
MTA1, NECAB1, NUCLEOLIN, NUP107, NUP133, OLIG3, OTUD7B, PCK2, POLB, PPIL4, PPP1R13L, PRDX1, RFFL, RHOXF2, RPP40, SCAND2P, SHC3, SIRAL2, SMAD6, SRP9, SSBP4, SUCLG1, TAGLN2, TOX, TRIM28,
TRIM31, TST, UBE2L3, UBE2V2, UTP18, VHL, WDR45B, XRCC1, XRCC4, ZNF414, ZNF610, ZNF765, ZYX
